Organism: Homo sapiens
Source: Harmonizome dataset GO Biological Process Annotations
Set type: biological process
Association: gene-biological process associations from curated gene annotations
Measurement: association by literature curation

Genes (99):
CDKN2B, PSMD3, RB1, PTEN, PSMD5, PSMA1, TP53, PSMD6, FBXO31, CDKN1A, TP63, NACC2, PSMC5, PSMD1, RFWD3, CCND1, DACT1, PSMB10, FHL1, RPA2, E2F7, PSMD2, PSMC6, CTDSP2, PSMC4,
PSMD4, MYO16, GML, BRD7, RPS27A, CRADD, PSMA3, PSMF1, UBA52, HASPIN, PSMD12, TRIAP1, PSMD13, PSME2, PSMB4, JADE1, PSMD7, PSME4, PSMB8, PSMD11, PSMB9, PSMA4, PSMB11, SMARCA4, PSMA5,
SLFN11, PML, CDC73, BCL2, CDK2, TP73, PSME3, CTDSP1, COP1, MUC1, KANK2, PKD2, PSMB2, EZH2, PSMC3, PRMT2, UBB, CDKN1B, PSMB5, UBC, PSMB1, PSMA7, PSMD9, PSMD8, PSMC1,
PSMA2, SOX4, PSMB7, PSMD10, PSME1, ATM, PSMA6, CASP2, FBXO7, GIGYF2, GTSE1, ZNF655, MDM2, PSMB6, PSMB3, GPR15LG, PIDD1, RPS27L, PSMC2, SUSD2, PSMA8, PSMD14, PRKDC, CTDSPL

Gene set: negative regulation of cell cycle g1/s phase transition
Any process that stops, prevents or reduces the frequency, rate or extent of cell cycle G1/S phase transition. (Gene Ontology, GO_1902807)
Link: http://amigo.geneontology.org/amigo/term/GO:1902807
